Organism: Homo sapiens
Source: GenCC gene-disease validity submissions

Genes (3):
- RHD (Rh blood group D antigen): supportive (autosomal recessive, Orphanet) PMID:9657769
- RHAG (Rh associated glycoprotein): definitive (autosomal recessive, Ambry Genetics); strong (autosomal recessive, Labcorp Genetics (formerly Invitae)) PMID:9759472 PMID:28470789; supportive (autosomal recessive, Orphanet) PMID:8563755 PMID:9716608; strong (autosomal recessive, PanelApp Australia) PMID:4962358 PMID:18931342
- RHCE (Rh blood group CcEe antigens): supportive (autosomal recessive, Orphanet) PMID:9657766 PMID:9657769; strong (autosomal recessive, PanelApp Australia) PMID:9657766 PMID:16271106

Disease: Rh deficiency syndrome
Identifier: MONDO:0019107
